Organism: Homo sapiens
Source: ChEA3 tissue library, urinary
Content: genes co-expressed with the factor in samples of this tissue

Co-expressed genes (300):
FUS, RANBP3, ZC3H18, CTB-50L17.10, ILF3, TJAP1, ZNF764, RNPS1, C1orf35, SRRT, PSMC3IP, NASP, PRPF38A, CSNK1E, NCAPH2, KIF7, ELAVL1, CHAF1A, KRI1, ANP32B, HNRNPM, RADIL, H1-10, SMARCA4, NUP62,
RBM4, NELFA, LIG1, KMT5C, DVL2, KHSRP, RABL6, CENPV, DNMT1, CPSF7, DAZAP1, PELP1, FBXO5, PTBP1, DDX51, BCL2L12, HNRNPA0, UNK, MED24, DDX39B, SMARCB1, SIX1, RBM17, EZH2, TIMM44,
HOXB9, HMGN2, SF1, SOX12, HNRNPD, CEP131, ZNF212, PNN, TBC1D10B, FANCA, TGIF2, TIMELESS, EWSR1, NONO, DBF4B, AURKB, TROAP, YJEFN3, PPP2R3B, FGD1, RAD54L, RBM10, DPH7, U2AF2, CNTROB,
PRCC, TTF1, SF3A2, EIF3G, MEN1, CSNK1D, SFPQ, TRIM28, TMEM39B, GNB3, KHDRBS1, ACIN1, MARCKSL1, MTA1, RHBDD3, CNOT3, SAMD11, THOP1, LAS1L, DCAF15, ZCCHC3, LMNB1, TONSL, SPINDOC, GINS2,
SMARCD1, TRAIP, CBX2, UBE2J2, PIAS4, HNRNPL, USP11, AHSA1, PPP5C, WASF1, BRD8, CDK11B, CHTF18, RPL14, PAGR1, ENTREP3, SSRP1, HNRNPH3, PYCR2, UBE2I, UPF3B, INTS11, SRSF4, HDAC2, RBM14,
SULT4A1, ANKRD13B, KIF22, RUVBL1, NT5C3B, HNRNPA2B1, ZBTB12, DDX46, RPS16, SUPV3L1, RFC2, POLE, UBE2O, MAP2K7, ISG20L2, NCOA5, ZNF48, MIER2, CLK2, BRSK1, TCOF1, PRR14, SNAPC4, DPYSL5, PTOV1,
TACC3, UHRF1, GATAD2A, STIP1, TBP, CASP2, STMN1, OSGEP, XRCC1, CDC7, CDK5RAP2, ABCF1, STK25, PRMT1, POLR1C, UBE2S, BLMH, CCDC77, TCF7L1, NKIRAS2, PABPN1, FBL, ANP32A, HNRNPA3, CABLES2,
TRA2A, EMILIN3, KLHL17, RBM22, HOXD11, MAP2K2, KCNN1, CPSF4, DMWD, PRPF3, DTYMK, MXD3, BRICD5, DHFR, SYCE2, SART3, SMC3, CNOT9, INPP5E, FAM171A2, TMEM221, TNPO2, RFX1, FOXRED1, P3H4,
CAND2, MCM7, ADM5, EMD, HMGB2, HMG20B, IPO9, SNRPA1, MACROH2A2, KDM2B, ESS2, FOXK2, RBM8A, SGTA, HIRIP3, CLSPN, EHMT2, HOXD10, GMNN, HROB, ELOVL2, FAM229A, SFSWAP, SPSB4, ATAD3B,
EIF4A3, TEDC1, NARF, TELO2, SYMPK, MAML1, TAF15, PLD6, EDC3, CTXN1, GTF3C5, AMH, MCM6, MAGED4B, SURF6, FAM53C, DHX33, MCM5, CASC3, POLR2D, NUP85, TEDC2, GTSE1, SNRNP70, RNF122,
LRRC4B, CLASRP, FBXO10, TEKT3, NSD2, OTUB1, TCF3, NOM1, MRPL4, SART1, UNG, PMF1, HMGXB4, CLDN15, LSM7, UBFD1, GINS1, HAUS8, ZNF444, STRN4, EXOSC9, SETD1A, HOXC4, CARM1, SIMC1,
MAMSTR, ZNF771, H2AX, NUDC, CHST10, PGBD1, RAE1, TOP3A, APEX1, SNRPA, HOXC11, DDX27, CCDC124, POLDIP3, EFNA2, HIC2, ZRSR2, ZGLP1, NAA40, ZWINT, CSPG5, MUTYH, AKAP8L, NT5DC2, PRR22

Transcription factor: SAFB (scaffold attachment factor B)
